Gene set: STAMBP
Species: Homo sapiens
Database: Harmonizome dataset Pathway Commons Protein-Protein Interactions
Description: STAM binding protein. Cytokine-mediated signal transduction in the JAK-STAT cascade requires the involvement of adaptor molecules. One such signal-transducing adaptor molecule contains an SH3 domain that is required for induction of MYC and cell growth. The protein encoded by this gene binds to the SH3 domain of the signal-transducing adaptor molecule, and plays a critical role in cytokine-mediated signaling for MYC induction and cell cycle progression. Multiple alternatively spliced transcript variants encoding the same protein isoform have been found for this gene. [provided by RefSeq, Jul 2008] (NCBI Entrez Gene Database, 10617)
Link: http://www.ncbi.nlm.nih.gov/gene/10617
Set type: interacting protein
Association: protein-protein associations from low-throughput or high-throughput protein-protein interaction data
Measurement: association by data aggregation

Genes (159):
OTUB1 ODR4 USP21 PIK3CA SIRPA GJA1 RPS27A SOS2 ASAP1 SLC25A6 WDR44 TAB1 AGER UACA SOS1 YWHAB EPS15 WDR77 HACD3 WASL CHMP1B MAP3K2 RADIL PIK3R2 CASP14
CBLB DIAPH1 MYCBP PTPN12 PIK3R1 GAB1 IGF2BP1 PSTPIP2 EGFR UBE2S CBL TRAF6 ALAS1 AFP YWHAE IRS2 EPS15L1 CLTA KIRREL1 HNF4A SUMO1 HUNK WIPF2 ARHGAP12 EGF
BCR DOCK5 INPPL1 SMAD2 PTPN11 UBE2N YWHAQ SLAIN2 SH3PXD2B SNX18 DOCK4 GAB2 ARHGAP20 CSK PPM1B SLC25A5 PIK3R3 NTPCR YWHAZ DNM1 YWHAH SH2D5 CASR WIPF3 CHMP4A
CHMP1A SMAD7 CHMP5 CPNE7 PTPN18 AMN PIK3C2A GRB2 SHC1 CLINT1 PPP1CC IRS4 WDR6 UBA52 ELMO2 BMPR1B SPINDOC USP28 PLCG1 WIPF1 NCKAP1 CHMP3 MAP2K5 ARAP1 CSRP1
MSH2 HGS PPP5C GRAP2 PIK3AP1 VAMP8 UBB RNF11 IRS1 TRIP13 VAV3 CLTC SMURF2 MAP4K3 CD2AP TNFRSF1A STAM2 CHMP4B SYNJ1 YWHAG DNM2 SH3PXD2A NISCH SMAD6 TTYH2
SLC25A13 ASAP2 ERRFI1 ITGA5 PPP1CA DNM3 FDPS PJA1 CYP2C9 FRS2 GIT1 GAREM2 PTPRJ MAP4K5 CTTN KHDRBS1 TEC FGD6 PIK3C2B UBC USP8 CHMP4C GAREM1 PIK3CB STAM
RBBP6 CHMP2A TSG101 RECQL5 FAU NEDD8 UBE2D2 CTNNBL1 SPG7
